Organism: Homo sapiens
Source: KEA3, HIPPIE library
Content: binding partners from HIPPIE

Interacting proteins (8):
- CTDSPL2 (CTD small phosphatase like 2)
- HSP90AA1 (heat shock protein 90 alpha family class A member 1)
- CDC37 (cell division cycle 37, HSP90 cochaperone)
- FKBP5 (FKBP prolyl isomerase 5)
- HSP90AB1 (heat shock protein 90 alpha family class B member 1)
- TNF (tumor necrosis factor)
- C1orf174 (chromosome 1 open reading frame 174)
- SRC (SRC proto-oncogene, non-receptor tyrosine kinase)

Kinase: PDIK1L (PDLIM1 interacting kinase 1 like)
